GO term: positive regulation of neuron remodeling
Species: Drosophila melanogaster
Database: Gene Ontology annotations
Description: Any process that activates or increases the frequency, rate or extent of neuron remodeling.
Identifier: GO:1904801
Synonyms: positive regulation of neuron remodelling; positive regulation of neuronal remodeling; up regulation of neuron remodeling; up regulation of neuronal remodeling; up-regulation of neuron remodeling; up-regulation of neuronal remodeling
Parent terms: is a positive regulation of neuron maturation; is a regulation of neuron remodeling
Regulates: positively regulates neuron remodeling
Aspect: biological process
Evidence codes: IGI genetic interaction; IMP mutant phenotype

Genes annotated directly (17):
- Cul1 (Cullin 1): involved in, IMP PMID:24068890
- egr (eiger): involved in, IMP PMID:39833565
- Arf1 (ADP ribosylation factor 1): involved in, IGI with Nrg PMID:28420712; IMP PMID:28420712
- bsk (basket): involved in, IMP PMID:26586184; IGI with wgn, grnd PMID:39833565
- spn-F (spn-F): involved in, IMP PMID:26540204
- slmb (supernumerary limbs): involved in, IMP PMID:24068890
- InR (Insulin-like receptor): involved in, IMP PMID:24068890
- Roc1a (Regulator of cullins 1a): involved in, IMP PMID:24068890
- ctp (cut up): involved in, IMP PMID:26540204
- grnd (grindelwald): involved in, IGI with bsk PMID:39833565
- orion (orion): involved in, IMP (part of mushroom body development) PMID:33758182
- wgn (wengen): involved in, IGI with bsk PMID:39833565
- Dhc64C (Dynein heavy chain 64C): involved in, IMP PMID:26540204
- Sec71 (Secretory 71): involved in, IGI with Sec71 PMID:28420712; IGI with Nrg PMID:28420712; IMP PMID:28420712
- Sox14 (Sox box protein 14): involved in, IMP PMID:24068890
- EcR (Ecdysone receptor): involved in, IMP PMID:24068890
- Pi3K92E (Phosphatidylinositol 3-kinase 92E): involved in, IMP PMID:24068890
